# positive regulation of leukocyte cell-cell adhesion

Organism: Homo sapiens
Source: miEAA, miRPathDB GO Biological process mature

microRNAs (23):
- hsa-let-7g-3p
- hsa-miR-125a-5p
- hsa-miR-126-3p
- hsa-miR-133b
- hsa-miR-146a-5p
- hsa-miR-146b-5p
- hsa-miR-155-5p
- hsa-miR-187-3p
- hsa-miR-200a-3p
- hsa-miR-200b-3p
- hsa-miR-200c-3p
- hsa-miR-21-5p
- hsa-miR-214-3p
- hsa-miR-22-3p
- hsa-miR-221-3p
- hsa-miR-34a-5p
- hsa-miR-34b-5p
- hsa-miR-422a
- hsa-miR-429
- hsa-miR-4670-5p
- hsa-miR-503-3p
- hsa-miR-625-3p
- hsa-miR-9-5p
